Gene set: MZ2-MEL
Species: Homo sapiens
Database: Harmonizome dataset Sanger Dependency Map Cancer Cell Line Proteomics
Link: https://cellmodelpassports.sanger.ac.uk/passports/SIDM00179
Set type: cell line
Association: gene-cell line associations by differential expression of genes across cell lines
Measurement: protein expression by mass spectrometry

Higher abundance (100):
COMT, LAMC1, TBXAS1, CDK2AP1, SERPINE2, CHD1, CNP, POLR3F, IFIT5, MAK16, B3GAT3, RRP12, COL14A1, CXXC5, SOD3, NRP2, ZNF800, UXS1, KRT73, NPHS1, DARS2, GSN, THSD7A, AGPAT1, MRPS18C,
NAGA, H2AC3P, MMP15, LIMS1, CYP27A1, ACSL3, SPESP1, ALPK3, SKIC8, BCS1L, EXOSC7, FANCI, ITGB3, FSD1, ZFYVE19, TMEM230, GPX1, MGAT5, PPIL3, TRIM33, PC, TGM3, CADM4, IGF2BP2, EFR3A,
CSPG4, QDPR, LGALS3, TXN2, DLGAP5, TCOF1, BLTP2, ITIH5, MTIF3, CUL4B, TAF8, TSSC4, CD109, ERCC1, TOR1AIP1, SCAMP3, MCAM, PIBF1, ASPA, AFG2A, TRMT2A, PPP1R21, ADAM1A, HAUS7, PDCD2L,
GPATCH3, VKORC1, DNAJB6, NES, PURA, PRODH, SPATS2L, ATOX1, IL1RAP, NUDT16, TMEM179B, FTSJ3, TBC1D10A, VARS2, HBB, SPRY4, C1QTNF6, SLC25A4, LGMN, SSNA1, TSPAN14, ZNF566, USP47, ANKS1A, MMP27

Lower abundance (99):
ACAT2, ACTR10, AGO4, ATAD2, BAD, BCL10, BIRC6, BPTF, CDC42EP4, CDCA3, CDK12, CDNF, CDS2, CHMP5, COPS4, CORO7, DDA1, DDX31, DDX52, DIP2B, DNM3, EIF4EBP1, EML4, EPCAM, EXOC8,
FGD4, FRK, GEMIN2, GGA3, GGACT, GID8, GMPR2, GPRC5C, HACD3, HADH, HELZ, HIP1R, IGHM, IQGAP1, IRF9, ITGB8, KIF13B, KLHL40, KMT2B, LACTB, LAMB3, LOC100422168, LRSAM1, LSR, LUM,
MASTL, METTL16, MSTO1, NAB2, NFATC2, NHSL3, NLRP10, NOMO1, NUB1, OTUD4, PARP9, PDSS2, PIN4, PLEKHG4B, PSMD10, PTK7, RAB11FIP1, RAB29, RAVER1, RCOR3, RNF113A, RNF169, ROBO1, RWDD4, SACK1H,
SDAD1, SEC11A, SLN, SMPDL3B, SRPK1, SZRD1, TADA3, TAF5, TBCEL, THOC1, TICRR, TRIM65, TRIP13, TXLNG, UFSP2, UPF3B, USP24, VCPIP1, VPS52, VRK2, YTHDC1, ZC3H7A, ZMYND11, ZNF512B
